Organism: Homo sapiens
Source: Human Reference Atlas ASCT+B tables
Organ: kidney
References: PMID:31249312, PMCID:PMC6597610; https://doi.org/10.1038/s41467-019-10861-2; PMID:31689386; https://doi.org/10.1016/j.devcel.2019.10.005; https://doi.org/10.1172/jci.insight.133267

Gene markers (7):
CDH1 PROX1 SLC12A1 RAP1GAP UMOD CASR ATP1A1

Protein markers (3):
- ATP1A1 (ATPase Na+/K+ transporting subunit alpha 1)
- CDH1 (cadherin 1)
- UMOD (uromodulin)

Cell type: Medullary Thick Ascending Limb Cell, kidney
Located in: Loop of Henle (Thick Limb/Medulla)
